Organism: Homo sapiens
Source: miEAA, NPInter mature

microRNAs (44):
- hsa-miR-1184
- hsa-miR-1205
- hsa-miR-124-3p
- hsa-miR-1272
- hsa-miR-140-3p
- hsa-miR-145-3p
- hsa-miR-154-3p
- hsa-miR-1825
- hsa-miR-186-3p
- hsa-miR-194-3p
- hsa-miR-199a-3p
- hsa-miR-199b-3p
- hsa-miR-204-5p
- hsa-miR-211-5p
- hsa-miR-224-3p
- hsa-miR-298
- hsa-miR-31-3p
- hsa-miR-3133
- hsa-miR-3190-5p
- hsa-miR-335-3p
- hsa-miR-340-3p
- hsa-miR-409-3p
- hsa-miR-4251
- hsa-miR-4273
- hsa-miR-4276
- hsa-miR-4293
- hsa-miR-4312
- hsa-miR-4315
- hsa-miR-4324
- hsa-miR-486-3p
- hsa-miR-487a-3p
- hsa-miR-493-3p
- hsa-miR-510-5p
- hsa-miR-515-3p
- hsa-miR-5195-3p
- hsa-miR-519e-3p
- hsa-miR-544a
- hsa-miR-552-3p
- hsa-miR-593-3p
- hsa-miR-649
- hsa-miR-657
- hsa-miR-7-2-3p
- hsa-miR-875-3p
- hsa-miR-96-3p

microRNA set: POGK
